# positive regulation of phospholipase C-activating G protein-coupled receptor signaling pathway

Organism: Sus scrofa
Source: Gene Ontology annotations
Aspect: biological process
Evidence codes: IEA electronic annotation; ISS sequence or structural similarity

Any process that activates or increases the frequency, rate or extent of phospholipase C-activating G protein-coupled receptor signaling pathway.

Genes annotated directly (3):
- F2 (coagulation factor II, thrombin): involved in, IEA
- GRP (gastrin releasing peptide): involved in, ISS; IEA
- RGS2 (regulator of G protein signaling 2): involved in, IEA

Identifier: GO:1900738
Synonyms: activation of G protein signaling, coupled to IP3 second messenger (phospholipase C activating); activation of G protein signalling, coupled to IP3 second messenger (phospholipase C activating); activation of G-protein coupled receptor signaling pathway coupled to IP3 second messenger; activation of G-protein signaling, coupled to IP3 second messenger (phospholipase C activating); activation of G-protein signalling, coupled to IP3 second messenger (phospholipase C activating); activation of PLC-activating GPCR signaling pathway
Parent terms: is a positive regulation of G protein-coupled receptor signaling pathway; is a regulation of phospholipase C-activating G protein-coupled receptor signaling pathway
Regulates: positively regulates phospholipase C-activating G protein-coupled receptor signaling pathway
